Phenotype: parasegment 14
Species: Drosophila melanogaster
Database: FlyBase phenotype annotations (phenotypic class, or the anatomical structure affected)
Description: Embryonic metameric unit comprising the posterior compartment of abdominal segment 8 and the anterior compartment of abdominal segment 9.
Identifier: FBbt:00000152
Parent terms: is a parasegment

Genes whose perturbation gives this phenotype (4):
- Abd-B (Abdominal B): Abd-B<iab8-rv185> PMID:16453854; Abd-B<iab9-Tab> PMID:16453854; Abd-B<iab9-tuh-3> PMID:16453854; 10 more
- eIF4A (eukaryotic translation initiation factor 4A): eIF4A<162-5> PMID:8455559; eIF4A<162-18> PMID:8455559; eIF4A<162-7> PMID:8455559; 1 more
- ftz (fushi tarazu): ftz<13> PMID:8852847; ftz<unspecified>; ftz<11> PMID:8852847
- ftz-f1 (ftz transcription factor 1): ftz-f1<209> PMID:14654217
